CHI3L2
Homo sapiens, Harmonizome dataset Pathway Commons Protein-Protein Interactions

chitinase 3-like 2. The protein encoded by this gene is similar to bacterial chitinases but lacks chitinase activity. The encoded protein is secreted and is involved in cartilage biogenesis. Several transcript variants encoding different isoforms have been found for this gene. [provided by RefSeq, Apr 2012] (NCBI Entrez Gene Database, 1117)

Link: http://www.ncbi.nlm.nih.gov/gene/1117
Set type: interacting protein
Association: protein-protein associations from low-throughput or high-throughput protein-protein interaction data
Measurement: association by data aggregation

Genes (50):
- LMAN1 (lectin, mannose binding 1)
- DHCR24 (24-dehydrocholesterol reductase)
- ERLEC1 (endoplasmic reticulum lectin 1)
- TRBV12-3 (T cell receptor beta variable 12-3)
- UBC (ubiquitin C)
- ATP2A2 (ATPase sarcoplasmic/endoplasmic reticulum Ca2+ transporting 2)
- ITM2B (integral membrane protein 2B)
- SEL1L (SEL1L adaptor subunit of SYVN1 ubiquitin ligase)
- SDF2 (stromal cell derived factor 2)
- RPN1 (ribophorin I)
- ERGIC3 (ERGIC and golgi 3)
- SSR4 (signal sequence receptor subunit 4)
- ACBD3 (acyl-CoA binding domain containing 3)
- TMEM38B (transmembrane protein 38B)
- KIR3DL2 (killer cell immunoglobulin like receptor, three Ig domains and long cytoplasmic tail 2)
- LDLR (low density lipoprotein receptor)
- CLN6 (CLN6 transmembrane ER protein)
- TRBC1 (T cell receptor beta constant 1)
- MESD (mesoderm development LRP chaperone)
- ATL3 (atlastin GTPase 3)
- CALR (calreticulin)
- RNF5 (ring finger protein 5)
- CTSD (cathepsin D)
- HSPH1 (heat shock protein family H (Hsp110) member 1)
- RAB5IF (RAB5 interacting factor)
- AP1M1 (adaptor related protein complex 1 subunit mu 1)
- UGGT1 (UDP-glucose glycoprotein glucosyltransferase 1)
- ITGAL (integrin subunit alpha L)
- LMAN2 (lectin, mannose binding 2)
- CLGN (calmegin)
- PDIA3 (protein disulfide isomerase family A member 3)
- DNAJB11 (DnaJ heat shock protein family (Hsp40) member B11)
- RHOC (ras homolog family member C)
- NGLY1 (N-glycanase 1)
- SUN1 (Sad1 and UNC84 domain containing 1)
- KIR3DL1 (killer cell immunoglobulin like receptor, three Ig domains and long cytoplasmic tail 1)
- SEH1L (SEH1 like nucleoporin)
- PHB1 (prohibitin 1)
- PGRMC1 (progesterone receptor membrane component 1)
- ERGIC2 (ERGIC and golgi 2)
- PRKCSH (PRKCSH beta subunit of glucosidase II)
- OS9 (OS9 endoplasmic reticulum lectin)
- HM13 (histocompatibility minor 13)
- SEC61A1 (SEC61 translocon subunit alpha 1)
- CHAF1B (chromatin assembly factor 1 subunit B)
- CKAP4 (cytoskeleton associated protein 4)
- ATP2A3 (ATPase sarcoplasmic/endoplasmic reticulum Ca2+ transporting 3)
- SDF2L1 (stromal cell derived factor 2 like 1)
- GANAB (glucosidase II alpha subunit)
- ITGB2 (integrin subunit beta 2)
